Cell type: Progenitor cell, Retina
Species: Homo sapiens
Database: CellMarker 2.0
Cell Ontology: CL:0011026
Papers: Single-Cell Transcriptomic Comparison of Human Fetal Retina, hPSC-Derived Retinal Organoids, and Long-Term Retinal Cultures. Cell reports 2020 (PMID 32023475)
Tissue: Retina
Condition: normal

Marker genes (2):
- VSX2 (visual system homeobox 2): experiment (PMID 32023475)
- SOX2 (SRY-box transcription factor 2): experiment (PMID 32023475)
